Phenotype: abnormal hair follicle melanin granule distribution
Species: Mus musculus
Database: Mouse Genome Informatics, Mammalian Phenotype annotations of single-gene genotypes
Description: anomaly in the spatial arrangement of particles produced by melanocytes that confer color in the hair follicle
Identifier: MP:0009555
Parent terms: is a abnormal hair follicle melanin granule morphology

Genes whose perturbation gives this phenotype (1):
- Adamts20 (ADAM metallopeptidase with thrombospondin type 1 motif 20): Adamts20<bt>/Adamts20<bt> PMID:14138974
